Leber congenital amaurosis 11
Saccharomyces cerevisiae S288C, Alliance of Genome Resources disease annotations

A Leber congenital amaurosis that has material basis in mutation n the IMPDH1 gene on chromosome 7q31.3-q32.

Identifier: DOID:0110216
Synonyms: LCA11
Parent terms: is a autosomal dominant disease; is a Leber congenital amaurosis
Evidence codes: IEA electronic annotation

Associated genes (3):
- IMD2 (IMP dehydrogenase IMD2): implicated via orthology, IEA based on IMPDH1 (Hsa)
- IMD3 (IMP dehydrogenase IMD3): implicated via orthology, IEA based on IMPDH1 (Hsa)
- IMD4 (IMP dehydrogenase IMD4): implicated via orthology, IEA based on IMPDH1 (Hsa)
